# TG(14:1(9Z)/22:5(4Z,7Z,10Z,13Z,16Z)/22:4(7Z,10Z,13Z,16Z))

Organism: Homo sapiens
Source: Harmonizome dataset HMDB Metabolites of Enzymes
Set type: metabolite
Association: protein-metabolite associations by manual literature curation
Measurement: association by literature curation

Genes (34):
APOB APOE PNLIPRP1 LIPG CEL APOA5 MOGAT2 CPT1A PNLIP LIPF APOA1 PLB1 MOGAT3 MOGAT1 APOC3 APOA4 MTTP PNLIPRP2 CETP DGAT1 MGLL SLC27A1 CPT1B PNPLA4 CD36
LIPE LIPC CES1 CPT2 P4HB DGAT2 PNPLA3 LPL LIPA

Link: http://www.hmdb.ca/metabolites/HMDB48244
